# ZNF223 (zinc finger protein 223)

Organism: Homo sapiens
Source: ChEA3, GTEx co-expression library
Content: the 300 genes whose expression follows the factor's most closely across GTEx samples

Co-expressed genes (300):
ZNF225, ZNF816, ZNF45, ZNF224, ZNF221, ZNF180, ZNF28, ZNF681, ZNF14, ZNF284, ZIK1, ZNF468, ZNF625, USP48, SMARCAD1, MCM3AP-AS1, ZNF530, MTERF1, AGK, ZNF549, ZNF283, ZNF155, KRABD5, ZNF235, ZNF112,
USP33, KLHL9, ZNF845, ZFAND3, ZSCAN12, ZNF550, FASTKD3, ZNF776, RBAK, ZNF304, OBI1, C2CD5, ZNF714, AASDH, EXO5, WDR11, ZNF260, ZNF461, AVL9, PMS2, ZFP82, ZNF785, MED23, ZNF234, B4GALT6,
SPIN3, ZNF253, DBR1, ZNF320, TAS2R4, ZMYM6, ZFP30, USP45, PWWP2A, ZNF585B, CDC23, ZNF286A, ZNF175, ZNF547, ZNF682, ZNF417, ZNF418, HNRNPA1L2, SKIC3, ZNF551, ZNF77, ZNF12, ZNF195, BIVM, ZNF337,
KDM4A, GTPBP10, ZNF484, MAT2B, SIKE1, PANK3, ZNF268, GLCE, PPIP5K2, ZNF702P, ZNF91, CLTC, PAXIP1-AS2, ZNF813, CAND1, ZNF286B, MTBP, ANKRA2, ZNF75A, ZNF737, ZNF888, PRPF38B, ZNF439, JRK, FSAF1,
ZNF567, TMEM68, CHAMP1, ZNF92, RALGAPB, METTL18, ZNF132, FKTN, ZNF182, ZNF790-AS1, ZBTB6, ZNF544, PRMT6, MBLAC2, SLC35B4, ETAA1, ZNF382, STAM-DT, RBM45, ANKRD17, GLMN, ZNF491, ZNF780A, ZNF772, ZNF30,
PGBD4, GPALPP1, SMG8, ZNF441, PTGES2-DT, DROSHA, TSSC4, STK40, PDIK1L, RBM26, GOPC, ZNF419, POMK, ZNF430, MFSD8, TARBP1, PUS7L, HARS2, NFKBIB, FIGNL1, NKAPP1, RPL7L1, TMX3, SART3, SLX4IP,
FAM156B, AARS2, PHF6, ZNF696, ZNF169, TEFM, ZNF37A, TBC1D9, ZNF43, VPS50, ZNF773, ZNF566, ZNF528, ZNF726, SEC24B-AS1, ZSWIM3, ABCA11P, LRRC40, KIAA1586, NKAPD1, ZNF675, GPN2, PPWD1, RGS17, ZNF699,
ZNF721, ZNF605, HCG25, ZNF211, LINC00630, TRUB1, ZNF740, HEATR5B, ZNF611, ZSCAN23, DHDDS, RANBP6, PUM2, ANKRD49, ELMOD2, ZNF510, BRCC3, PRR14L, ZNF606, TIGD6, ZFP14, TNRC6A, ZNF670-ZNF695, SCN8A, ZNF134,
TRPM7, CCDC9, ABLIM1, CEPT1, ZNF222, MIR4453HG, ZNF674, RAD50, ZNF626, MSH2, FOCAD, PROX2, POP1, DFFB, GORAB, ING3, INTS14, ZNF519, RPAP2, SKP2, SACM1L, MFN1, WDR75, MAPK8, API5,
TMEM161B, TRAPPC11, ZC3HAV1L, C4orf33, EXOSC2, GOSR1, C2orf15, INTS2, ZSCAN20, DHX33, KRIT1, IREB2, ALG10B, MTX3, BDP1, YAE1, FLVCR1, PKIB, SLC10A5, ZNF587, CHD9, NCR3LG1, PRPF39, DNAJB14, FASTKD1,
ZKSCAN3, ATAD5, ZNF140, ZNF32-AS1, GTF3C4, ERCC5, CASP3, ZNF347, FAM133B, CRYGS, PSD3, RMI1, TOP2B, ZFP37, RAB3GAP2, EXOC1, THOC2, ZNF823, ZNF226, CCDC183-AS1, ZFP69B, LINC00562, MAP10, BTN2A3P, CDK13,
ZNF33A, PGBD2, GNPDA2, LCMT2, ZNF724, ZNF66, STXBP5L, ZNF75D, STARD4-AS1, STX18-AS1, TAS2R10, LEO1, ZNF90, ALG10, USP51, LPCAT4, ASTE1, ZNF527, ZNF497, PTPRR, GPS2, C1orf220, RASA1, ZNF521, CCAR1
